# ethyl 6-(N-(2-chloro-4-fluorophenyl)sulfamoyl)cyclohex-1-ene-1-carboxylate

Organism: Homo sapiens
Source: Harmonizome dataset CTD Gene-Chemical Interactions
Set type: chemical
Association: gene-chemical associations by manual literature curation
Measurement: association by literature curation

Genes (8):
- CXCL8 (C-X-C motif chemokine ligand 8)
- ICAM1 (intercellular adhesion molecule 1)
- IL6 (interleukin 6)
- MAPK1 (mitogen-activated protein kinase 1)
- MAPK3 (mitogen-activated protein kinase 3)
- NFKBIA (NFKB inhibitor alpha)
- OCLN (occludin)
- TNF (tumor necrosis factor)

Link: http://ctdbase.org/detail.go?type=chem&acc=C507035
